GO term: embryonic forelimb morphogenesis
Species: Rattus norvegicus
Database: Gene Ontology annotations
Description: The process, occurring in the embryo, by which the anatomical structures of the forelimb are generated and organized. The forelimbs are the front limbs of an animal, e.g. the arms of a human.
Identifier: GO:0035115
Parent terms: is a embryonic limb morphogenesis; is a forelimb morphogenesis
Aspect: biological process
Evidence codes: IEA electronic annotation; ISO sequence orthology; ISS sequence or structural similarity

Genes annotated directly (6):
- Nipbl (NIPBL, cohesin loading factor): involved in, IEA; ISO
- Msx1 (msh homeobox 1): acts upstream of or within, ISO | involved in, IEA
- Tfap2a (transcription factor AP-2 alpha): involved in, ISS; ISO
- Tbx5 (T-box transcription factor 5): acts upstream of or within, ISO | involved in, ISS; ISO
- Tbx3 (T-box transcription factor 3): involved in, ISS; IEA; ISO
- Wnt7a (Wnt family member 7A): acts upstream of or within, ISO | involved in, IEA; ISO

Genes annotated directly: acts upstream of or within, ISO (26):
Alx4, Mecom, Hoxa11, Aldh1a2, Hoxd11, Alx3, Hoxd9, Runx2, Rspo2, Crabp2, En1, Shox2, Hoxa13, Wnt9a, Tp63, Lrp6, Msx2, Reck, Shh, Twist1, Hoxa9, Rpgrip1l, Rdh10, Lnpk, Ctnnb1,
Wnt3

Genes annotated directly: involved in, ISO (4):
Osr1, Cacna1c, Ift122, Osr2
